fructose 1,6-bisphosphate metabolic process
Gallus gallus, Gene Ontology annotations

The chemical reactions and pathways involving fructose 1,6-bisphosphate, also known as FBP. The D enantiomer is a metabolic intermediate in glycolysis and gluconeogenesis.

Identifier: GO:0030388
Synonyms: fructose 1,6-bisphosphate metabolism
Parent terms: is a organophosphate metabolic process; is a carbohydrate derivative metabolic process
Aspect: biological process
Evidence codes: IBA biological aspect of ancestor; IEA electronic annotation; ISA sequence alignment; ISS sequence or structural similarity

Genes annotated directly (6):
- PFKP (phosphofructokinase, platelet): involved in, IBA
- PFKL (phosphofructokinase, liver type): involved in, IBA; IEA
- PFKM (phosphofructokinase, muscle): involved in, IBA
- ALDOC (aldolase, fructose-bisphosphate C): involved in, IBA; IEA; ISS
- ALDOB (aldolase, fructose-bisphosphate B): involved in, IBA; IEA; ISA PMID:2985560
- ALDOA: involved in, IBA
